Organism: Homo sapiens
Source: DisGeNET, all sources
Class: Disease or Syndrome

Score below 0.1, mostly text-mined (18):
HOXA10 CFTR TNF FLT1 HOXA11 IL6 KDR MCL1 MUC1 NOS2 SGK1 TAP1 TLR3 VEGFA MSLN SEC14L2 STING1 MIR133B

Disease: Hydrosalpinx (disease)
UMLS: C0221376
